# kidney cortex atrophy

Organism: Mus musculus
Source: Mouse Genome Informatics, Mammalian Phenotype annotations of single-gene genotypes

acquired diminution of the size of the outer portion of the kidney located between the renal capsule and the renal medulla, associated with wasting as from death and reabsorption of cells, diminished cellular proliferation, decreased cellular volume, pressure, ischemia, malnutrition, reduced function or malfunction, or hormonal changes

Genes whose perturbation gives this phenotype (16):
- Ace (angiotensin I converting enzyme): Ace<tm1Unc>/Ace<tm1Unc> PMID:7753170; Ace<tm1Mcf>/Ace<tm1Mcf> PMID:8598926
- Adamts1 (ADAM metallopeptidase with thrombospondin type 1 motif 1): Adamts1<tm1Mapr>/Adamts1<tm1Mapr> PMID:14668204; Adamts1<tm1Dgen>/Adamts1<tm1Dgen>
- Agt (angiotensinogen): Agt<tm1Unc>/Agt<tm1Unc> PMID:7708716
- Aprt (adenine phosphoribosyl transferase): Aprt<tm1Dwm>/Aprt<tm1Dwm> PMID:8864750
- C1galt1 (core 1 synthase, glycoprotein-N-acetylgalactosamine 3-beta-galactosyltransferase, 1): C1galt1<ptl1>/C1galt1<ptl1> PMID:17062753
- Glis2 (GLIS family zinc finger 2): Glis2<tm1Tre>/Glis2<tm1Tre> PMID:17618285
- Gpc3 (glypican 3): Gpc3<tm1Arge>/Y PMID:11846487
- Lgmn (legumain): Lgmn<tm1Cptr>/Lgmn<tm1Cptr> PMID:21292981
- Mxi1 (MAX interactor 1, dimerization protein): Mxi1<tm1Rdp>/Mxi1<tm1Rdp> PMID:9624006
- Pja2 (praja ring finger ubiquitin ligase 2): Pja2<tm1.2Afel>/Pja2<tm1.2Afel> PMID:38379085
- Ptgis (prostaglandin I2 (prostacyclin) synthase): Ptgis<tm1Tada>/Ptgis<tm1Tada> PMID:12403673
- Ptgs2 (prostaglandin-endoperoxide synthase 2): Ptgs2<tm1Unc>/Ptgs2<tm1Unc> PMID:8521477; Ptgs2<tm1Jed>/Ptgs2<tm1Jed> PMID:16732282
- Ren1 (renin 1 structural): Ren1<tm3Gom>/Ren1<tm3Gom> PMID:14563659
- Slc2a9 (solute carrier family 2 (facilitated glucose transporter), member 9): Slc2a9<tm1.2Thor>/Slc2a9<tm1.2Thor> PMID:19706426
- Slc3a1 (solute carrier family 3, member 1): Slc3a1<pbl>/Slc3a1<pbl> PMID:12923163
- Slc7a7 (solute carrier family 7 (cationic amino acid transporter, y+ system), member 7): Slc7a7<em1Lbu>/Slc7a7<em1Lbu> PMID:32504080

Identifier: MP:0011423
Synonyms: atrophic kidney cortex; atrophic renal cortex; kidney cortical atrophy; kidney cortical wasting; renal cortex atrophy; renal cortical atrophy
Parent terms: is a abnormal kidney cortex morphology; is a kidney atrophy
